Transcription factor: PHF5A (PHD finger protein 5A) (part 2 of 3)
Species: Homo sapiens
Database: TFLink, small- and large-scale evidence

Targets, continued:
ASB1, INTS6, TRMT10C, PSME2, AKAP1, MRPL10, TMEM25, FAM199X, PLK2, EXOC7, ITGB1, FYCO1, NFX1, DCP1B, CCNC, TMBIM1, TTC14, TOR1B, NLE1, ESR2, TOB2, CENPK, CD274, CBFB, TIMM21,
SDHC, DBP, LRWD1, ACAA2, ZNF805, PDIA4, BIVM, ARL2, JUNB, RANBP2, ZNF549, NRIP3, ELK3, SERTAD2, ZNF286B, PCYT2, SPIRE2, BARHL1, S100A13, FAN1, TCF25, IARS2, GDPD5, MINK1, FAAP100,
RNF181, ATXN7L3, SIRT6, RNF183, GRB14, KRTDAP, TFCP2, GANAB, DRG2, NTHL1, GPHRB, FA2H, STRN, ACSM2B, SPAG5, SEC13, ANAPC16, VPS26A, TMEM86A, SLC23A2, UBE2D4, PTEN, TOP1, COA1, TAPBP,
FAM32A, STX1A, SPEF1, HOXC5, MNAT1, C5orf24, CDCA7, NFATC3, POLE4, KICS2, AFMID, C16orf86, USP28, CFAP99, PPM1H, ARID3B, CLP1, PRR14, CCDC85A, CCNP, FSIP2, MAPT, MANSC1, RING1, FXYD1,
MRPS17, DHDDS, PRDM16, TRIT1, CCDC13, ZNF862, EFHD2, CLNS1A, DDX49, NUFIP1, TMEM43, KRTCAP2, CCDC142, TOP2A, DCAKD, MTG1, IL17RA, KANSL1, TOM1, ENPP1, FEZF1, POLR2C, GPRC5B, SYT17, ATG5,
ERC1, GSAP, CDC50A, DPP8, SH3RF2, RNASE11, BCO2, SP5, ING5, CD68, SMARCC1, HAUS7, PRLR, TTLL11, PDIA6, NOL12, RALGAPB, KYAT1, EDEM2, ZNF827, FAM204A, PDHB, ST3GAL2, OLFM1, RPL29,
MRPL47, ACSM3, ATF3, ZFC3H1, TRAIP, MZT2B, N4BP2, HSPD1, PRPH, MRPL55, ZNF394, UBE2D2, TFE3, PFN2, DHX16, CHST15, GEMIN4, RPS28, DCAF1, OBSCN-AS1, HSP90AB1, DRC12, MRPS31, SYPL1, EFHB,
EEF1AKMT4-ECE2, SHH, TRIP10, CCDC43, SDCCAG8, NEDD8, SOX12, CPB2, GEMIN8, SMARCD1, SLC35B4, LZTS2, DAB1, MAP4K1, PTMS, BLOC1S3, HSPBP1, PRKAR1A, SOCS4, MLX, POLDIP3, PSTPIP1, GPLD1, RMDN1, RBM22,
NELFA, KDM5C, NAV2, LSM10, LMBR1, MAP3K13, ADORA2A, PRDX2, LYPLA1, FAM241A, ZNF251, AMDHD2, SRGAP1, KIF5B, COPZ2, BLOC1S1, LMNB2, VTI1B, SENP2, TCEANC, SDF2L1, SLC35E2B, MYLK, WASHC2A, EFCAB7,
GORASP1, NECTIN1, DNM2, DKC1, OAZ1, NFKBIZ, ACP6, PYROXD2, HPD, SH2D3C, E2F3, C5orf63, TUBGCP6, NELFB, VRK2, SFPQ, CAPN1, FOXRED1, FKBP8, INHBE, EEF1G, PLSCR1, MAPK1IP1L, OTX1, AHCYL2,
ZNF585B, TCIM, ZNF839, TCAP, ANXA2R, B4GALT2, TAF1D, WWOX, AZIN1, SAR1B, MAPK14, MED25, TSLIG3B, ZNF20, HAL, AMOTL2, KDM4B, MICB, OSBPL10, PIAS4, TMEM256, MED27, BCAT2, MYADM, BRF2,
HRCT1, LRP10, GFM2, PDK4, UQCC3, CEP170B, RPS27L, USF3, ZNF30, LRRFIP2, TM4SF5, FANCG, GTF3A, PPARD, METTL21A, ARID1B, CTSD, ZNF213, RFX5, SMIM30, SH3BP2, G6PC3, ASAH1, HMGB1, CEP131,
WASL, PIGU, LTAP1, COL9A3, PABIR2, PIERCE2, THYN1, RRS1, PDLIM2, RHOT1, TMCC1, UBQLN1, KLF11, PITPNM3, NCOA5, TNFRSF19, PPARG, ECE2, PALMD, ZSCAN30, DNAJC13, RPS6KA1, KAZALD1, HSPA8, IGFBP3,
PRMT7, MVK, PHLDA3, AGAP1, OSBPL2, EXOC2, TJP3, CENPQ, ITGA6, N4BP2L1, KCNJ10, ADAP2, IL18R1, ISCA2, FRMD3, MXD4, ABHD17A, KCTD21, NDUFV2, PPP1R42, C6orf89, FERRY3, TEPSIN, EML2, NUF2,
HNRNPA2B1, PTDSS2, RAB23, ZNF431, ELOVL5, TNNT1, MOB4, FARP1, SPATA7, PC, ZNF182, CYREN, EME1, PRRG1, FUZ, CPSF6, HACE1, IGF2BP3, RSRC1, CHI3L2, DTX3L, PPP5C, CLDN6, COG2, PAQR7,
TET1, IL6R, COX6B1, CAMK1, MEAK7, PXMP2, CNPPD1, ZNF444, POLG2, GNG7, UBE2Z, CD7, SLC41A3, PLS3, PGM2L1, CRIP1, IPPK, SEC22A, GOSR1, PCYOX1, CNGA1, NUCB1, TTC39C, SMPD3, HNRNPH3,
BRK1, RNASET2, CARINH, PPAT, ZNF358, ZFP36L1, ANKZF1, NSA2, C8orf76, CDKN2AIP, STK11IP, ANXA5, NT5DC2, MIA3, STX16, ATP5MJ, FLNA, ABHD14B, PPP1R21, SCD, COLEC11, C17orf113, PLCG1, RPTOR, GLRX5,
DYNLRB2, RBM4B, ADNP, TECPR1, DENND2D, ZNF714, PRKRA, TMEM63B, TTC21A, DHX8, HP, BORA, NRSN2, UNG, MAP3K8, ZC3H7A, TBC1D8, BCAR1, CFB, ARHGEF39, GFUS, STEAP1B, ZNRD2, CHD6, SOX5,
MUL1, C1orf56, COPE, SPOCD1, TUBA4A, ASB6, NME7, DSCAML1, MRM3, HSD17B8, CDKN1A, RBM18, NR1H3, SLC30A4, COG5, ZNF850, RSPH3, TCP11L1, GAK, RPP38, NDUFB5, ECHDC2, MRPL36, GNG5, KIDINS220,
ZNF582, TMSB10, CRTC2, BMI1, AKIRIN1, CRY2, CDIP1, COL2A1, AAGAB, MRTO4, NDUFV1, RRP1B, MARCHF7, ADGRE3, BAG5, ZFPM1, ETFDH, CEMIP2, TDRKH, DDX31, MAFB, MAST1, IDH3B, CTSH, ATF7IP,
ZNF721, GDAP1, RPH3A, F10, STK11, PLEKHG2, ABAT, H2AX, PNISR, NKAIN4, FAF1, RNF8, EEF1AKMT2, PPP1R14B, SLC10A3, TMEM126A, PPP6C, PRICKLE3, LYRM9, CYGB, TIMM44, VSIG10, ANKRD10, CANT1, H3-3A,
NUDT5, ACY3, PHOSPHO2, RAB37, CYB5D2, DNMT3B, RALBP1, MRPS5, KRCC1, PSMD12, OVCA2, CDK17, RPA2, FRG1, DDX19B, AGAP2, TFEB, PLPPR1, TINAG, MED14, USP8, GYG1, PLEKHB2, SLC22A11, LARP1B,
TACC1, AK7, PCBP2, TPRG1L, SH3KBP1, PLA2G4F, PPEF1, RNASE8, MED22, PDCD5, PNPLA7, MRPL58, MPRIP, KIF22, SEC16B, RPS4Y1, TBC1D13, CCDC18, RACGAP1, UBC, MRPL20, TGDS, MYO9A, HSPA1B, LYZ,
FITM2, RWDD3, SPRTN, MOB3A, ATXN7L1, MMP17, RHCE, MLNR, SRP72, SNTB2, VWC2L, KYAT3, RRP8, ESRRA, TCEA1, MRPS23, GINM1, ALKBH2, EXD1, PALM2AKAP2, EOGT, TSR3, DIP2C-AS1, RCN1, NAA38,
GHITM, COL27A1, NOP10, SLC25A42, WBP11, SLC38A6, MPHOSPH9, PLK1, GPRC5A, IDH2, RAB13, MFN2, FAM76A, MTHFR, DISP2, MTA1, ICAM1, AFM, ANO8, MPDU1, CDH15, CISD1, NDUFS8, JMJD6, MARCHF9,
TRMT5, C20orf96, TMEM50A, FBXO42, STXBP1, SLC39A11, SP4, TLE3, C19orf25, TMCO6, MEF2C, VPS37A, MARS2, MRPS15, NFIA, DTNBP1, TRIM74, CAMK2D, FAM184A, XXYLT1, MON1A, CHFR, MEGF10, MAFA, FTO,
UBXN8, NACA, SENP8, COASY, CYP4F12, RPL22L1, TMEM14A, CCL15, BBOX1, POLQ, ARMCX3, TBL1X, KIF2A, SEMA4B, UFSP1, MAST3, SH3BP1, SUV39H2, CTIF, SHQ1, RNPEP, SERPINA6, CCNA2, QTRT1, MTMR3,
AP3B2, L3MBTL2, ZNF25, HIPK1, RPAP1, NT5M, TNFRSF11B, NFAT5, ZNF689, CMTM3, RLIG1, TCF3, CASZ1, ARHGAP26, CHMP3, USP36, TNS3, CGRRF1, C15orf40, SLC13A3, SLC51A, ACOT13, PTGES3L, STAR, LRRC45,
CERS2, SNX19, BICD2, SNRPF, TMLHE, ARID5B, SGSH, DAB2IP, FAM227A, TM7SF2, ODR4, SLC33A1, MDH1, RUSC1, F3, ERH, ZNF280B, MTCL2, SPNS1, RTBDN, CWC22, STK38, MRPS24, EEF1D, DMTN,
SAMD9, SLC39A3, ASCC1, BTAF1, ALB, OVGP1, TFB1M, PRRT1, FAM149B1, GET1, ABCA3, TTC1, THG1L, PEX12, ROCK2, PDLIM5, TAF6, PIGT, MMS19, SLC29A4, NPTX1, KCNH6, CCDC174, SLC11A1, ZNF776,
ICAM2, DUSP6, MRPS35, FAM174A, NOL7, FANCB, FBXW2, SEM1, CPNE3, KLHDC4, IKZF5, FGFR1OP2, ADAT1, CMPK1, ARSB, MAOB, INSIG2, PSEN2, CP, AKR1C1, TMEM165, SNX24, ATP5ME, ZNF589, TMEM203,
PCNA, SLC16A6, KDM5A, SMYD4, STX8, PPP2R3C, ZBTB5, TMEM135, HMG20B, PEX13, ORC6, PLSCR3, CDHR3, SLC17A7, MMACHC, NSD3, DNAJC10, SPAG9, ZNF329, FBXO6, TSNARE1, MVD, ZNF26, KDM5B, GLUD1,
LRRC49, FDXR, SYS1-DBNDD2, LDHA, ELP3, VAT1, METTL25, STAP2, LTBP4, TRIAP1, DEF8, POC5, ZMYND12, LIN7B, VASP, C6orf52, REV1, LRRC57, STK32C, RPL30, FUS, DLG3, MED9, PDXDC1, SEC61B,
ACADSB, ZNF317, CPLX2, KIF6, PPP1R11, SCRIB, PKP2, HOXB5, CSNK1D, ITGB4, SECTM1, LMO7, SLC6A6, AFDN, USP54, OTUB1, TNFRSF12A, PPP4R3A, ATOSB, NIN, RRN3, BMF, STOX1, UBASH3B, DNAJC30,
CARF, C19orf53, CRYGS, NMT1, BORCS8, RBM8A, APTX, PYCR1, LIMK1, CXCL17, SLC7A9, NOP16, ANGEL1, ABCC2, PKP4, PEX6, ATRIP, WDR38, RNF169, PDF, MFAP1, SLC2A11, ARMC9, NUP107, GATB,
JAK2, STAU1, SH3BP4, FAHD1, ATXN1, C2orf68, F5, SRSF1, ASGR1, DCUN1D4, SAXO4, RNF5, ODAD4, C3, SLC25A39, GALT, RRAS, RPS13, TRIP13, HMGCR, OTUB2, ZNF410, GNB4, RAB11FIP4, SEC23B,
ZNF211, GNA11, RGN, CUL9, ATF7-NPFF, IGLV1-47, ERLIN2, KCNAB2, BCAP29, ATAD3A, ZC3H12D, DDX46, RCN2, ACOX2, EMP1, ETS2, CASP10, PHYH, NAXE, TBCK, RMND1, TAP2, RGL2, FGA, USP6NL,
ODC1, TMEM52, BBS1, KEAP1, MTMR9, SLC25A1, ANKRD55, TMEM14C, SAT1, ZNF852, RAB32, CUTC, METRN, APC, HMGN4, DNAH7, TBC1D12, PTCD3, SLC25A19, CISD2, WWTR1, ARHGEF2, ZNF138, SERTAD3, TEX14,
PSMC1, PRORP, AHRR, FDX2, C11orf91, PDLIM1, NMRAL1, FAM234B, BAZ2B, TTC38, CSTF1, WDHD1, CAMTA2, LRRCC1, KLF5, NUP188, EPHB1, SPOCK2, RNF4, TYRO3, GPHRA, METTL15, GPX2, DHRS12, RARA,
GCSH, ZNF326, ZNF747, STIL, ZNF524, ZFYVE27, CNST, SPRING, PPP1R12C, TRIM65, FIZ1, LARGE1, HIVEP2, UCHL3, SDHB, DCAF5, LSM2, GMEB1, CCDC47, JRK, SKP2, GLS, PSMB3, KIAA2013, GADD45GIP1,
BSG, UGT2A3, SGO2, DNAJC14, CSNK1G2, ZNF33A, VMA21, CDC73, ERAP1, PDCD6, DHX57, FAHD2A, MOV10L1, TMEM106C, CNNM2, BRWD1, POFUT1, AMPD2, TSPAN14, C11orf68, MID2, LCAT, ARIH1, SMU1, ANTKMT,
SLC2A4RG, NADSYN1, TSLIG3C, GAL3ST1, TSPAN13, SSBP3, BTBD16, AKIRIN2, TRA2B, TMED9, LRRC27, RAB11A, ARRDC3, BOLA1, NDUFS5, CEP57, ADK, GIGYF2, IGF2BP1, CSNK2A2, TRPM6, TNFSF10, POLD4, FBXO21, ZFP62,
EXOSC8, SMG7, NOP58, PCYOX1L, TTBK2, MATR3, ARL4A, PDZD9, INO80, SUGP2, LMTK1, ZNF117, CASP9, ZNF653, ZNF324, C18orf54, REL, MGST2, DZIP3, SBNO2, ARHGEF7, KDELR1, SKA1, TMEM161B, NUTF2,
ZNF416, KANK3, TMC7, CEP192, CBX3, ACSS2, ZBTB40, RPGRIP1L, CKMT2, ZNF765, UTRN, SEZ6L2, HPDL, EIF2AK4, RBMX, ADAT2, ERAL1, CCDC39, MSRB1, PRKAR1B, JMY, PPP1R18, CEACAM7, GOLGA1, TRIM41,
SORBS2, DNTTIP1, HIP1, VGF, SS18L2, TNFSF14, RFC5, FRMD4B, SLC25A6, ITGB2, NVL, HNRNPK, LEFTY1, DEK, CLCN2, GALNS, TRIM16, ELL3, YPEL2, THADA, NEDD4, COPB1, RBSN, TMEM179B, RCAN2,
FBXL12, UVRAG, C9orf78, FAM53C, AGO1, UPF2, SPAG16, CACNA2D4, PRPF4, SLC25A38, SND1, CCNYL1, FIS1, JAGN1, ASNS, MKLN1, RNF167, SEC61A2, MCF2L, ERRFI1, STK25, SOX7, MICU1, MAP3K11, NCOA2,
TRMT10A, PPP6R3, SLC35B2, NABP1, USP20, ATP2B4, AHCYL1, AKR1C3, NR2F6, IFT20, FCHSD1, ZNFX1, PSMA1, YIPF7, BRIX1, AOPEP, SAAL1, SOX6, PIGM, RBMXL1, NKAIN1, D2HGDH, G2E3, DAP3, DYNC2LI1,
LAS1L, ANXA2, MIDEAS, SFI1, RHBDF1, SNRPD3, ASB3, RGP1, RPL22, ITGAL, GOLGA5, ZNF195, IL17RB, PSMA7, TSPAN31, SOX18, JADE2, KATNA1, RAMP1, SMC3, TAMM41, RAD51C, MAPK6, OXR1, TAOK3,
CYB5D1, DNAAF9, MCU, TOR2A, DDX6, PDSS1, PPM1A, ATP6V0A1, NIPAL1, NLRP1, B4GALT7, UBE2E3, LDLR, S100A11, TICAM2, ZNF350, SCG3, SEC14L5, BIN3, SDR42E2, CLN8, SLC14A1, RSRP1, HNRNPU, RAB10,
RSPH14, PKLR, BANF1, TSLIG3A, HDGFL2, TMEM74B, KCNE3, CSNK2A1, CPVL, VAMP7, TPM1, MTFR1L, RPS10-NUDT3, TSPAN7, DDX19A, SLC4A7, PPP1R3E, SSBP2, SOS2, CCDC15, ZNF134, ELF1, B4GALNT1, UFC1, CHRNA4,
C1orf35, IREB2, YWHAQ, PAH, MYO19, ESRP2, TTF1, FBXW4, TESK1, SNX2, SOS1, SMIM14, SLC25A44, ZNF333, APOC4, SH3TC2, HTR1A, RAB5IF, KRTAP5-7, ATP13A4, CARD10, MYO15B, ARHGAP21, ZNF670, MLLT10,
EEA1, ABCA7, TELO2, RAD54B, ACSL6, SYNGR2, CCDC124, MAP2K1, ZNF165, KANK1, FDPS, YME1L1, DLX1, PIP5K1B, B3GALT6, LRRC46, DDR1, SASS6, KLHL24, CXCL2, BRPF1, SPTBN1, DOLK, ITPA, ZKSCAN8,
BMP1, CCT2, U2AF2, TSSK3, TRMT1L, TRADD, TMEM70, RABEP2, RBBP5, AQP3, ELF2, TRIM15, BCL7C, ANKRD13D, UBE2O, ANO6, PIP4K2B, ACBD5, ATP13A2, DIP2A, C2orf42, NUP205, OMA1, PLEKHO2, BOLA3,
CTNND1, LEMD3, HYKK, SLC25A11, DUSP18, IFTAP, BMPR2, AGRN, NAA16, PHF7, CAPG, ARL5B, GOLM2, ACOX3, MALT1, HOMER1, LUC7L2, MTREX, COPS7A, HABP4, EBPL, MED23, HOXA6, TMEM60, ZNF556,
PDE7A, DYRK3, ACBD7, MARVELD2, ATOSA, ERBB2, CBR1, BSDC1, ZNF649, PRPF40B, TRAPPC6A, BRICD5, STARD7, CKAP2, RCOR3, TMEM212, B3GNT9, CHORDC1, PPM1D, RIPOR3, DNAI1, COX8A, KIF2C, GRM2, PGAP2,
USO1, EMC4, SYNDIG1L, FASTKD4, SIX5, NIBAN2, RELCH, IRF1, DTX1, ACTMAP, RPL6, LTA4H, SPSB3, DDAH1, PPP1R35, CLDN4, RNF213, NKTR, GRK2, AKT2, ZNF724, METTL16, AKAP19, ALAS1, DOHH,
MORC2, ETAA1, ARF5, FAM133B, GPI, RBM15B, PAK2, WNT2B, NUP155, ZNF790, CDC25B, ACKR2, IFT172, LUC7L, ATG4A, PAM16, PRKCG, GGT7, NOM1, RCHY1, ATP6V0B, DMWD, CFDP1, KIFC3, EEIG2,
SPIN2B, SLC4A5, CELSR1, SH2B1, PLXNA2, TIMM22, BUD31, CCDC66, STAM, ZNF345, SPRED2, HHATL, PTPN12, NOL4L, C5orf47, LRRC37A3, CDCA2, LAMTOR2, AP1B1, CEP170, CDKN2D, ANKRD17, PPM1J, RGS3, SLC40A1,
EVA1A, SLC9B1, ADPGK, TUBG2, PHF8, PALB2, CCNT2, SPACA6, SEPTIN8, TPD52, PRIMPOL, ALS2, DCK, SPG11, ZNF670-ZNF695, LGR6, ZNF461, FZD5, TOMM40L, ABHD12, FBXO24, ADAM17, KCTD11, CD70, FAM8A1,
DCAF15, SIPA1L1, ATP6V1E2, SAXO2, MAP3K3, EMC3, ITGB5, RTKN, SLC33A2, CAP1, EIF4A2, USPL1, FADS1, SNX30, HNRNPUL2-BSCL2, ZNG1F, TREX2, SLC38A4, ELAVL1, ABHD11, MATK, ZNF426, NKIRAS1, PNRC2, RAC1,
ZNF687, ZFYVE26, SYNE1, ECD, METTL1, PALM, IPO4, RPEL1, KRIT1, ATP9B, MYL6B, GTPBP3, TNIP1, USE1, FZD6, ORMDL3, ANKIB1, GLE1, PPHLN1, CSRNP3, POLR1D, FAM168A, WNK4, CREB3L3, GTF2A2,
MARCHF3, NFKB2, SACM1L, TMED10, ADCY6, PGLS, DNASE1L1, ATP6V1F, CCDC106, LUZP1, ZNF212, ERG28, POMT2, FAM131A, SNRNP27, TRAPPC2L, MBTPS2, NEK2, SFXN3, STK17B, PDE2A, PMEL, TMEM231, FRAS1, CLBA1,
SGK2, GSN, FAM161A, PPP6R1, FBXL2, KLHDC7A, UBXN6, PRELID2, PUS10, PSMG1, B4GALT5, XYLB, LENG8, WDR7, SNX16, DOP1B, UBE2S, NCOR1, EVA1B, NKAP, RWDD1, MDM2, MYO1C, CLSTN1, GNPDA2,
MIPEP, GMNN, APOM, PADI2, MARK3, RPS20, UBE2F-SCLY, PLA2G1B, UQCC2, CTU1, PURB, PTGER1, RXYLT1, AZIN2, USP31, NET1, HACD3, C11orf98, C1orf159, ZNF404, SOCS7, NPLOC4, WBP1, MRPS16, EPHA2,
KCTD13, USP19, CCNB1, ZNF92, POLR1H, FCHSD2, PRMT6, RAB5C, ID1, TRIM28, SYT8, OSGIN1, LACTB, HAUS6, NSD2, IRX3, ZNF641, EIF1AD, ZNF625, METAP1, MEF2B, THOC2, GGT1, STN1, FBXW7,
ANO10, XTBD1, OAF, RAD54L, CASC3, HOMER2, RAPGEF6, MXI1, MBTD1, PFDN4, ABCB8, NFE2L2, STK17A, CRTC1, PSMD6, FUT1, HNRNPA1, RGL1, EXOSC2, PCDHB10, PRLHR, RPH3AL, NOL11, AURKA, PSMD11,
DIS3, ZNF675, MLST8, TSPYL4, CERS6, SLX4IP, SNX18, TMEM184A, ZNF2, FAM186A, FMNL3, SMCHD1, FBXO4, SNRPB, NAGPA, TMCC2, TUBB2A, PCLAF, CABLES2, STEAP3, CLDN7, ZFP1, NIBAN3, VPS18, PABPC1L,
ABITRAM, MRPS10, TPD52L2, GBX2, C2CD2L, SLC71A2, RUNX1, DNAJC7, MAD2L2, OGG1, SESN1, PTK2, C2orf72, RPL38, UPF3A, TRMT13, MYBBP1A, CNP, BRCA1, SUGP1, TBX6, BRSK2, BECN1, ZNF567, SPON2,
PPP4R2, KBTBD4, DHX30, TCERG1, BOD1L1, USP40, GPR160, ALG1, LRRC8E, MEX3C, CCL16, ZNF33B, ABLIM3, PCDHGB1, TTR, RFT1, DONSON, MST1R, C1orf198, TTC21B, PMM2, AGAP3, CD302, SCN4B, SRSF3,
APH1A, NDUFB6, CDK6, HCN3, CNBD2, SLC9A4, ABL1, NRN1L, NIPSNAP2, POMGNT2, GDPD3, REV3L, LARP4, AGXT, PITX1, ACTR6, WNK1, UBR5, HMGN3, PTPDC1, PSD, VLDLR, STK16, TEN1, TNRC6B,
SORBS3, TFIP11, R3HCC1, ZNF490, POP5, HMMR, C8orf33, CWC25, NAALADL1, CTXN2, SCAI, TPRKB, ME2, RNF220, ZNF638, HPX, CCNG2, SRC, GNPTG, FAAP24, AHSA2P, PPP1R12B, ICE2, INPP5K, PDHA1,
NUP37, IER5L, NDUFA3, SERINC3, MORN2, SLC35F5, DPY19L1, ERP44, COPS8, SYF2, SEC62, RB1, KIAA1671, KCTD18, DDB1, ZNF841, UQCC1, AACS, ZNF574, PIP5K1A, ERGIC2, CCR1, NUPR1, GPR146, ABLIM1,
C19orf48P, CLMN, FTSJ3, ZNF346, IRGQ, MYO1B, BLOC1S4, H4C1, DGCR8, ZNF799, ATP2C1, RNF216, NUDT18, DSG2, SLCO2B1, CCDC7, ITGA3, ENGASE, NACC1, BFSP1, MGAT4B, TAX1BP1, HOXA4, DYRK4, CHD3,
LARS1, MEF2D, MAP3K2, ZG16B, LDAH, ADH4, SDR39U1, P4HA2, SYVN1, C18orf32, C4orf33, ZNF707, ACSM2A, ZNF397, CMBL, YBX1, ADM, EI24, ATP5MG, AGBL2, ZNF563, MPHOSPH10, HADHB, CHKB, NR5A2,
SUFU, TMEM177, GATAD1, LRRC58, MNS1, SNUPN, EHMT2, ZNF256, USF2, WDR90, ZNF691, AKR1C4, UBL4A, YPEL5, PSMG4, PROSER2, GPER1, NUDT1, ZCCHC2, SPPL2A, ZC3H7B, ESPN, GTF3C4, PYM1, NDUFA10,
FARP2, GSTM3, SLC60A1, MRPL32, INPP1, NOTUM, ARG2, RAMAC, SCN3A, ASH1L, ACSL5, C2orf92, PUS3, DBF4B, TRIB1, METTL6, FGF20, PPP1R7, EPS8, RAD23B, PTPN6, MPP1, EED, CSRNP1, ANKRD36B,
ZKSCAN5, ADCY4, TPMT, RAD51, VWA1, PFDN5, LEO1, VWA7, CHCT1, TTC28, FUT5, NOL9, UTS2B, ZKSCAN4, VPS26B, ASCC3, SLC25A32, XPO6, SULT1A2, RNGTT, GPR21, NEURL1B, GFPT1, SOX13, PALM3,
GBA2, DDX50, CLDN3, PPP2R1B, TRIM50, STARD4, HLCS, ASPSCR1, MTRF1, NDFIP1, CPSF4L, NEIL1, CRYGC, TMEM37, MIGA2, TTC6, CASTOR1, OSBPL3, RASAL2, MCRIP2, WASF2, ZDHHC5, ATG7, NAIF1, CEP126,
PAQR3, MDN1, PLPBP, CNNM3, VCPIP1, UBE3C, APPBP2, SLC38A7, CUX1, MATN1, TSR2, DAAM1, LIN37, SF3B5, TGFBI, KRR1, WDR45B, EXOC3L1, C5AR1, ATP5PB, OXLD1, RPL10A, POLR1A, ABHD14A-ACY1, NUDT17,
CCDC9B, AGTR1, SLC13A5, IDH3A, EXT1, SNX10, PSMD9, SVBP, BPNT1, MCAT, TRAPPC11, TOR4A, XPNPEP2, TRIM59, CDCA3, USP14, SLC66A3, IQGAP2, MANBAL, ZNF837, EOLA2, CAPRIN2, UBB, LURAP1L, PJVK,
C12orf57, TMEM140, AXIN2, PLCB1, SH2B3, GINS1, DCAF12, PAFAH1B2, C19orf73, SLC16A3, CD22, POLR3A, PDAP1, DMKN, GLT8D2, LRRC75B, GSDMA, ATP6V1G2-DDX39B, PET117, PEX16, PLCXD2, CUL4A, PTPRH, ANKRD53, ATP13A3,
QKI, DGKZ, RTN4, TMEM182, MCM7, ARFGEF2, TAF10, SGTA, ZNF616, BRI3, DCBLD1, MXRA7, TTC39A, PCID2, SGPL1, LRP6, SOX9, RAB31, UBLCP1, MRI1, SNAPC5, EIF4ENIF1, PLLP, MRPS14, NAA60,
POU2F3, FBXW9, ASCC2, C4orf36, DST, CATIP, BAALC, UGT2B10, GK5, SHMT2, ARHGAP45, ZNF200, DNAJC24, LHX9, ADSS1, GNPDA1, SCP2, SARS1, CHEK2, EXD2, NARS1, RAPGEF3, RHOBTB3, DNAL1, RASIP1,
TMEM91, CAPN15, PNKD, CFAP184, ATP7A, CLTB, PIK3IP1, ABHD2, CSNK1E, UGGT1, ACOT8, RRP12, DIP2B, ZBED3, NOMO1, SCN2A, SPTLC2, IER5, KIF11, SRSF10, RPS10, PTBP1, KCNC3, CHPF, C1orf52,
DOK4, ZNF569, PLPP6, KLHL21, NRXN3, RAB7A, PSMA5, SKAP2, CCDC117, SPACA5, PPM1G, SCLY, TNFRSF14, TAS1R1, NOL10, DNAJB11, CNDP2, MTBP, EIF3H, NPPB, CASP8, POM121L2, HMCN1, AP4M1, SELENOH,
TACC3, FLAD1, MPV17L2, WDR35, CCDC157, TUSC2, KAT5, CHP1, RAD52, IGHMBP2, HERC6, HASPIN, AKAP13, GALNT12, NODAL, AATF, IL1R1, MTTP, PODXL2, ATL2, SNTB1, TMEM14B, CHD4, TBL1XR1, ARL14EP,
CMTM4, CDC123, CDKL3, XPC, MOSPD2, HCRTR1, TMEM50B, TRIQK, MAPKBP1, ABCA4, MBLAC1, FBXW5, AIRIM, ALDOC, INVS, HACL1, DOK6, RGL3, APLF, CHTOP, RNF31, CCDC28A, VAMP1, WFDC3, RPUSD4,
ZNF529, DLG5, USP46, ECT2, UQCC6, RREB1, SYTL1, ACSS3, ZMYND19, CIB2, ATP6AP2, RASL10B, FAM187A, TSTD3P, TMEM214, PPIA, ETV4, CAPN2, CLDND1, SPSB2, CYP4F3, CHADL, NPM1, NCAPH2, RESP18,
WDR53, CCDC144A, KHDRBS1, ZAP70, METTL9, DQX1, MED11, JKAMP, MED16, CIDEC, ZNHIT3, ABI1, SGK3, GXYLT1, SCNN1G, HSP90B1, RAB11FIP3, CFAP20, ATMIN, H2AC4, IER3IP1, LRRC8D, HIBCH, SPRY1, CHMP2B,
EXOSC7, PROC, MRAS, ANKRD50, TRAF2, GARS1, ZNF773, RIC8A, LIME1, LY6G5C, WDR27, ZNF514, ASXL2, GAS2, MAP3K10, NAA25, NCKAP1, GLI1, KRT7, WIZ, HAUS2, RBM42, UNKL, RAI14, RPL10,
RGS19, TRAK2, MOCS1, MAMSTR, COX7A2L, SLC3A2, PLPP7, BIRC6, GGCT, PCSK9, RPL26L1, BAZ2A, CLK2, TMBIM6, MYL12B, DUSP9, ZYG11B, HNRNPUL2, RFNG, TSPAN12, ASPH, GMCL1, MGAT5B, PRPF8, CA2,
R3HDM2, CCDC40, SMARCA4, CSTA, TRAP1, GADD45A, CNIH4, FUT6, EIF2B1, S100A2, NCOA6, CFAP52, TADA3, STX7, IQCC, RTCA, TNFSF4, NPC1, SLC25A25, ATP23, CRLF3, HAUS5, CDR2L, PLA2G12A, PSORS1C1,
STAT3, EVL, SLC39A4, GINS2, SNRPA, UVSSA, SEPTIN10, NISCH, LDB1, C12orf76, TIGD6, SLC7A7, HOGA1, TUBGCP4, ONECUT2, AMD1, BNIP1, TMEM79, NMT2, PAQR9, STX16-NPEPL1, PVR, PIM1, POLR2A, RNF19B,
SLC6A12, C14orf93, CHCHD5, C3orf38, FAM13A, WDR12, TATDN3, ATP6V1G2, EIF3F, CMC1, SRR, NHERF1, FAAH, ANKRD23, ZNF253, TMEM9, GLI4, HMCES, ALAD, NAGK, CPE, ABLIM2, ASGR2, FAM111A, RPL36A-HNRNPH2,
ZNF878, RPS6, WRNIP1, ACACA, LCA5, SULT6B1, ANKHD1-EIF4EBP3, ZNF552, ACVR1, IL6, THAP2, COL9A2, SNRNP70, SPTY2D1, MRPL17, AGFG1, TBCEL, BBC3, SLAIN2, ZNF230, ZKSCAN1, PLEKHF1, EDF1, TBC1D7, MBL2,
RLIM, ABCC10, PDE9A, SERHL2, SMAD7, MRGBP, DDIT4, SAA4, ATP5PO, SLC17A1, ARHGAP29, MCOLN1, BCL2L1, CA5A, MAP4K4, SLC18B1, QTGAL, PDE11A, SEC24C, ZBTB33, FAM135B, ZNF607, SAYSD1, KPNA7, SERPINF1,
GFER, TGM4, HMGXB3, RAP2C, MARK2, COPG1, IGFL4, FLYWCH1, SLC38A2, CCDC91, NOC3L, UBALD1, FN1, NR2F2, ATP5MC2, SLC1A5, SORT1, CFL1, BCAP31, THPO, NUP58, PPP1R9B, TNRC18, DGAT1, EFL1,
TLX2, VHL, NDOR1, KIF4A, TLR3, TCAF2C, EIF3K, CLN6, CAMK2G, CORO7-PAM16, CTF1, DENND4B, TNFRSF10B, FASN, PLEKHA1, COA6, TRIO, ZSCAN32, ATP1B3, CNOT2, TOX3, NAGS, H2BC3, DPP9, LAD1,
SANBR, CXXC1, ABCC6, CCDC102B, TTC3, FICD, EP300, RPS8, DCLRE1C, CCNF, BRD8, POC1B, NSMCE2, RCBTB1, AKR1D1, CSF1R, SGK1, RDH11, ZBTB24, PRRG2, PTMA, KLHL14, PRPF31, SRPRA, MDM4,
PPP1R13L, EHD2, NMRK1, HEY1, DAGLB, STAMBP, FBLN7, MYO7A, CLEC16A, MICAL3, PHF12, SNAPC3, NINJ1, SMAD6, METTL22, NAA15, KCNJ11, MRO, HEATR5A, SNX5, IK, TXNDC9, MIX23, REXO4, ABRAXAS1,
DHX33, TRIP12, MAST4, GP2, HAPLN1, AKTIP, ACAD8, ZCCHC24, ZSWIM7, CCDC146, MRPS33, RABGGTB, H2BC5, APOA2, GPR3, TBC1D16, NOS3, CTNNB1, EIF4G3, ODAD3, OBSL1, PANK2, ADCK5, SERPINA1, MYOF,
ZNF76, SULF2, CNOT6L, PJA1, ZNF609, SEPTIN1, N4BP2L2, TMEM201, CAND1, ZNG1B, B9D1, SLC22A8, WAS, RFFL, PPP1R13B, ANKRD20A4P, ZNF774, EFNB2, NKD1, MLH3, ALG5, ZBED5, CCDC69, ALDH2, C5orf15
